Transcription factor: ZNF680 (zinc finger protein 680)
Species: Homo sapiens
Database: ChEA3 tissue library, all tissues
Content: genes co-expressed with the factor in samples of this tissue

Co-expressed genes (300):
RPSAP70, HSPE1P13, PRPF39, DNAJB9, GDAP2, CTAGE8, KCNG3, ZNF133, WASHC5, RP11-340I6.6, AGO1, AC000095.9, LRIG3, THUMPD1, EIF4E, SRP9, KDF1, CREB3L4, TMED6, OGFOD1, EEF1AKMT3, TUBE1, RP11-392E22.9, GPRIN3, SLC7A14,
GPBP1, RP4-728D4.3, ASXL3, SHTN1, ARRDC3, RP3-412A9.15, FAM171B, SRSF3, TOM1L1, C12orf56, ZNF22, ZNF121, SELENOT, RAB33B, ZNF232, ZNF254, CTD-2583A14.9, CPNE8, PPP6R3, RP11-589F5.4, ZNF286A, HPS5, NUDCD2, ZNF883, ZZZ3,
ATRX, MRPL42, DCAF16, NUDT11, SRSF6, IFT81, BTF3L4, TAF9, SLC30A6, TXNL1, LCORL, ANKRD10, BNIP3P16, CSNK1A1, RP11-731C17.1, RP11-576N17.3, RP11-255H23.2, MAPK1IP1L, FKBP3, EPHX2, ING2, ALG6, USP45, RBBP4, PAAF1,
ZNF705EP, GAN, DCUN1D4, INO80D, RP1-121G13.3, SYNE4, AC022182.2, LETMD1, DNM1L, N4BP2L2, RP11-16E23.4, MTERF4, ABI2, C1GALT1C1, HLTF, RTN4IP1, FER, DYNAP, TMEM26, CCDC169, LDHAL6CP, PSMC6, GCNT1, SPAG4, NHSL1,
TMEM41B, CBR4, GJA3, ZNF37BP, HIBCH, SMC3, ZFR, TLK1, RP11-203I2.2, NAE1, NRG4, TERB2, USP44, NEMF, MAGEB3, KCNV1, CEP95, HMGB1, ZFP28, MORF4L1, RIF1, TBL1XR1, SWT1, CIART, AEBP2,
SUCLA2P3, RP3-415N12.1, LSM12, RO60, TATDN1, PTBP2, SCOC, C18orf54, VMA21, FBXL3, ZNF93, USP1, UBA6, TAS2R10, ZNF135, KATNBL1, RARS2, BAZ2B, ECI2, RP4-635E18.9, THOC1, MARCHF6, GNAI1, PRDX3, ZNF91,
PSMA4, DNAJC24, RP11-460G11.2, EXOSC8, NKTR, VN2R19P, XRCC2, TP53BP1, ZCCHC10, NUDT21, CSE1L, RP1-27O5.3, SLCO1B7, MKLN1, CBY1, EEA1, ZNF37A, NUP107, CCDC90B, NIF3L1, ALG10B, PAPOLA, NET1, CPE, BMPR1A,
PABPC1P11, PNMA2, RPGRIP1L, UBR1, GTPBP10, HMGN3, OTUD1, TRIQK, MRPL50, CAB39L, ZWILCH, ZNF208, SUMO2, SKP1, LYRM2, MRLN, TBPL1, RALGAPA1, XYLB, DERL2, MTM1, RP11-33B1.1, STAM2, AGPAT5, C3orf49,
PHAX, MAP3K15, ASB3, H2AZ1, GTF2H2C, ABCA5, FANCL, CTD-2266L18.1, EFCAB7, RSPRY1, ANAPC10, LSM5, HIGD1A, RP11-1023L17.1, AC006116.14, PLEKHA5, CCDC25, HELLS, MCEE, SRPK2, YEATS4, GPR155, MINDY3, PSMA3, COA1,
LCLAT1, HTN3, PHIP, CCDC138, PPP1CB, XRRA1, FAM110B, PRPF40A, ZNF714, DPYSL2, HMG20A, NAA15, TRIM59, ZNF410, G2E3, MBOAT4, ZNF621, SNRPE, ARMCX4, ARF6, MIER1, ZNF273, UBE2V2, NAA25, SLC36A4,
LRRC7, MAGED2, ARMH4, BAG4, ABLIM2, XXBAC-BPG181B23.6, HNRNPR, GTF2E1, TRA2A, ZNF736, MRE11, UBE2N, TRAPPC2, AKAP10, GLP1R, PHTF2, TMEM60, MAP4K3, RP11-646I6.3, FAM47E, SHC4, RP11-724O16.1, CBX5, FBXO11, N4BP2,
ARL6IP1, TTC33, STK33, ARHGAP12, RBPJ, SUMO1, RP5-862P8.2, REEP3, MTF2, RNF4, STRN3, FAM133B, FBXO22, ACAP2, PGM3, PGAP1, CYP4V2, SIMC1, SLC25A36, ZNF518A, TRAPPC13, PRIMPOL, TMX1, TANGO2, XKR5
